Gene list: NCIH2171
Species: Homo sapiens
Database: Harmonizome dataset CCLE Cell Line Gene CNV Profiles
Description: disease: carcinoma; small cell lung cancer (lung primary) (Cell Line Ontology, CLO_0008060)
Set type: cell line
Association: gene-cell line associations by copy number variation of gene across cell lines
Measurement: copy number variation by microarray

High copy number (638):
HIKESHI NANOGNB YTHDF3 CLSTN3 COPS7A NOP2 LOC100130298 C12orf57 APOBEC1 PIANP ACSM4 ABHD4 C1RL ING4 LPAR5 NKAIN3 PRXL2A DAD1 GDF3 SALL2 ZNF705A NANOG CLEC6A C1RL-AS1 PICALM
CLEC4E CLEC4D CLEC4C OXA1L CLVS1 HNRNPC LINC00641 FOXJ2 METTL3 TOX4 SUPT16H PTPN6 OR10G3 OR10G2 P3H3 C1S C1R NECAP1 DPPA3 TTPA RAB2B GPR162 MFAP5 ASPH ATN1
POU5F1P3 PHB2 SCARNA11 DSTNP2 SCARNA12 CHD8 CHD7 CHD4 RPL13P5 PEX5 LAG3 GNB3 GGH SPSB2 MIR141 RBP5 OR4E2 FAM66C ACRBP MIR200C PTMS MIR4470 CD4 MLF2 CD163
CDCA3 EED LINC00937 SNORD9 EMG1 ZNF384 C3AR1 CLEC4A RPGRIP1 USP5 TPI1 SNORD8 ENO2 AICDA LRRC23 LPCAT3 CD163L1 A2ML1 OR4K13 OR4K14 VAV2 SLC2A3 SLC2A14 SLC7A7 OR4K15
FAM90A1 FAM86FP OR11G2 OR11H6 RPPH1 TTC5 PARP2 CCNB1IP1 OR11H4 SNORD126 OR4K17 OR4N5 OR4L1 ZHX3 CCDC83 TMEM126A CREBZF TMEM126B CCDC89 CCDC81 PTHLH GOLT1B RECQL SPX PYROXD1
ME3 LDHB GYS2 MANSC4 KLHL42 REP15 MRPS35 PPFIBP1 GAPDH IFFO1 NCAPD2 SCARNA10 MRPL51 VAMP1 CD9 PLEKHG6 TNFRSF1A SCNN1A LTBR CCDC91 SPIDR AJUBA RBM23 PRMT5 C14orf93
HAUS4 MIR4707 CDH24 PSMB5 PSMB11 REM2 ACIN1 MMP14 LRP10 MRPL52 IAPP SLCO1A2 SLCO1B1 TLCD2 MIR22 MIR22HG RNU6-16P SCARF1 PRPF8 RILP SYTL2 SLCO1B7 LUZP2 SERPINF1 SERPINF2
WDR81 SMYD4 ERGIC2 FAR2 SLC43A2 TAPBPL CD27 CD27-AS1 FANCF SLC17A6 ANO5 TIGAR RPA1 FSHB ZNF219 TMEM253 OR5AU1 CACNA1C-IT3 CCDC179 SVIP KCNA4 ANO2 GAS2 CACNA1C-AS4 DCP1B
LINC00940 MIR3649 LINC00942 FBXL14 WNT5B ARL14EP MUC15 LIN7C CCDC34 LGR4 BDNF-AS SLC5A12 RNASE13 TPPP2 NDRG2 ARHGEF40 RNASE8 RNASE7 RNASE2 METTL17 SLC39A2 VWF LOC574538 SLC6A12 PARP11
OR6S1 RNASE1 ANG EDDM3B EDDM3A RNASE6 PRMT8 B4GALNT3 LRTM2 ADIPOR2 CRACR2A ANO3 MPPED2 DCDC1 RAD52 PGR FIBIN BBOX1 RNASE11 RNASE12 RNASE9 NINJ2 EIF3M RCN1 PAX6
IMMP1L ELP4 DNAJC24 RNASE10 PNP CCDC77 CACNA2D4 KDM5A PSG11 TEP1 KLHL33 PIP4P1 APEX1 OSGEP PAX6-AS1 BMAL2 WT1-AS BDNF DDX4 PCAT1 RNASE4 ERC1 CCDC73 GTPBP8 LINC00971
MIR4796 PRRG4 WT1 ESM1 GZMA SLC38A9 RMP64 MIR4446 SPICE1 SIDT1 CFAP44-AS1 CFAP44 IL6ST LSAMP LMO2 C11orf91 CD59 QSER1 STK38L FBXO3 IL31RA PLCXD2 MIR567 C3orf52 GCSAM
OR11H2 SLC9C1 TAGLN3 ABHD10 TMPRSS7 PHLDB2 GZMK GPX8 MIR449A MIR449C CDC20B MIR449B MCIDAS CCNO FSD1 TMIGD2 SHD NAA50 USF3 YJU2 NAT10 KIAA1549L DEPDC7 MPND STAP2
TRMT10C PCNP GAP43 CD200R1L CD200R1 SH3GL1 BTLA SLC35A5 ANKRD55 DRD3 ZNF80 QTRT2 LINC00882 CD200 MTREX MIR5687 RNF138P1 PLPP1 CCDC54 CAPRIN1 CAT ABTB2 BOC DHX29 ZBTB11-AS1
RPL24 ZBTB11 OR4K1 OR4K5 OR4M1 OR4Q3 OR4K2 ATP6V1A OR4N2 ZDHHC23 PDCL3P4 CCDC191 CSTF3-DT CEP97 NXPE3 LNP1 CCDC80 ATG3 MIR4746 UBXN6 CHAF1A COL8A1 MIR568 CDC50CP TIGIT
HDGFL2 PLIN4 HIPK3 NFKBIZ LOC152225 ELF5 MIR3134 MIR3918 TOMM70 GRAMD1C ARB2BP SENP7 IMPG2 ZBTB20-AS1 CSTF3 LINC00294 TCP11L1 HSPB3 EZR ZPLD1 OR5M10 IQSEC3 MIR3921 SYTL3 ALCAM
SNAR-H NIT2 TMEM45A LRG1 RNASE3 PLIN5 OR5M11 TBC1D23 EHF RNASE2CP P2RX3 IFTAP TRAF6 RAG2 RAG1 PRG2 SLC43A1 RTN4RL2 DUBR APLNR TIMM10 CBLB ABI3BP CIP2A NECTIN3-AS1
NECTIN3 MIR5704 SEMA6B LOC649352 UBE2L6 SMTNL1 SNX18 OR5M1 OR5M8 SSRP1 CNOT12 CMSS1 FILIP1L ZBED2 CASC8 PRG3 PRR5L COMMD9 CD96 SLC43A3 MIR581 MIR3973 HHLA2 MYH15 LDLRAD3
RETNLB TRAT1 LRRC55 SERPING1 CLP1 PIK3R4 COL6A6 LINC00635 OR5AC2 OR5H14 OR5H1 OR5H15 GABRR3 IFT57 ASTE1 NUDT16 NUDT16L2P LOC339874 NEK11 LINC01205 DPPA4 TMPRSS2 OR9G1 OR9G9 OR5AR1
OR5AP2 OR5H6 ARL6 DZIP3 OR5M9 OR5M3 POU5F1B PVT1 OR9G4 MIR130A YPEL4 GUCA1C TRIM44 FJX1 CACNA1C LINC00636 OR5K1 GPR15 OR5K2 CLDND1 CPOX CD47 FAM86HP ST3GAL6-AS1 ATP2C1
MRPL3 SNORA58 CCND2 BBX OR8U3 LINC00488 C3orf85 DPPA2 RIOX2 CRYBG3 OR8J1 OR8K1 APIP MIR1343 OR5K4 RPL11 ELOA ELOA-AS1 GALE PITHD1 LYPLA2 HMGCL FUCA1 MDS2 OR5K3
OR5H2 OR5AK2 COL6A5 OR8U1 ST3GAL6 TIPE1 MYDGF CNTNAP5 DLG2 LARGE1 OR8K3 OR8H1 OR5AK4P PDHX KANK1 MIR1204 OR5T1 PAMR1 SLC1A2 CD44 OR5T3 DCBLD2 PTCH1 MOCS2 LOC257396
HCN1 NDUFS4 FST SLC6A13 OR8U8 LOC100506274 GRASLND CMPK2 RSAD2 RNF144A TRMT61B COL6A4P2 LOC642366 MORC1 PELO PBOV1 LOC100505716 FOSL2 ARFGEF3 EFCAB12 RHO H1-8 MBD4 IFT122 TRH
TMCC1-DT LINC00879 MYC ISL1 LOC400940 ITGA2 MIR4263 PPP1CB ITGA1 LINC00487 BABAM2-AS1 PCARE OR5L2 ARL15 DNMT3A OR5T2 CLIP4 SNORA7B RPL32P3 TFG LINC00299 ID2 PLXND1 SPDYA SYCE1L
SILC1 MSGN1 NT5C1B-RDH14 RDH14 NT5C1B PRKD1 PLB1 LOC645949 CCDC121 OR5D18 OR5D14 OR5L1 MRPL33 RBKS SUPT7L KCNS3 MIR1301 GTF3C2-AS1 USP20 MIR4757 OSR1 PERP EIF2B4 CENPA SLC35F6
MDGA1 LOC100130476 TNFAIP3 TOGARAM2 TMCC1 VSNL1 RAD51AP2 SMC6 GEN1 SOX11 OR5J2 LINC01249 GPN1

Low copy number (510):
GLIPR2, LOC100130987, ZNF608, MARCHF1, OR51A7, MLPH, THSD4, UBE2D3, NDST4, PIK3R1, MAT1A, SAMD12, PCDHA11, LRP5, GAL, TESMIN, SMCO2, MIR548K, CTTN, PPFIA1, FADD, PPP6R3, ARMC3, ANO1, UNC13C,
PCDHA10, ACOT11, FRMD4A, CPT1A, PCDHA8, PCDHA9, PCDHA4, PCDHA7, PCDHA5, PCDHA6, PCDHA2, PCDHA1, PCDHA3, ADAMTS9, TENM3, CTNNA1, SHANK2-AS1, SMAD2, MIR3610, RAD21-AS1, UTP23, RAD21, ARL17B, NTM, SH3GL2,
AARD, POU6F2, SAMD12-AS1, EIF3H, MED30, HBEGF, IK, TMCO6, DND1, CD14, NDUFA2, MIR3655, WDR55, EIF4EBP3, SLC35A4, APBB3, SRA1, SLC4A9, DTX4, MPEG1, FAM111A, LOC100631378, VTRNA1-3, VTRNA1-1, SLC30A8,
IGIP, PURA, ZMAT2, HARS1, HARS2, SNHG4, SNORA74A, FAM111B, GLYATL1, VTRNA1-2, ANKHD1, ANKHD1-EIF4EBP3, GBE1, ECSCR, PFDN1, CYSTM1, LINC00536, TRHR, TMEM74, ENY2, EBAG9, NUDCD1, BTBD18, SELENOH, TMX2,
ABRA, MIR4471, PABPC1, ATP6V1C1, STING1, MZB1, PROB1, SLC23A1, SPATA24, MED19, ZDHHC5, KLF10, AZIN1, MIR5680, MIR548A3, RRM2B, UBR5, SNX31, PKHD1L1, ZNF706, NACA4P, SLEAR, POP1, CTNND1, OSBPL1A,
KCNV1, DCSTAMP, FBXO43, POLR2K, COX6C, ANKRD46, YWHAZ, GLYATL2, DNAJC18, GLYAT, EMC2, ERICH5, MATR3, UGT2B11, SNORA72, RPL30, RIDA, MIR3151, TMX2-CTNND1, DCAF13, BAALC-AS2, LRP12, MTDH, SERPINE2, MRPL44,
PIP4P2, RNF19A, SPAG1, CXXC5, NRG2, MIR4661, H3P6, ODF1, SYBU, PAIP2, KCNS2, ELOC, TMEM70, BAALC-AS1, SLC25A32, OR6Q1, OR9I1, OR10W1, OR9Q2, LRRC69, CNTF, MTERF3, ZFP91, ZFP91-CNTF, WDFY1,
CCL20, SLC26A7, OR10Q1, TSPYL5, RBM12B, RBM12B-AS1, LAPTM4B, TMEM67, NECAB1, ANGPT1, OTUD6B, CALB1, MIR5702, RIPK2, FSBP, FLJ39080, MIR2052, LOC283194, STAU2-AS1, RPL7, LOC100130301, RDH10, NIPAL2, UBE2W, LY96,
BAALC, CTHRC1, MIR2053, OR5B12, OR5B2, OR5B21, LRRTM2, LPXN, UGT2A3, UQCRB, OR1S1, OR1S2, SLC19A3, RGS22, GEM, CIBAR1, FAM124B, CUL3, TMEM64, C8orf88, MIR378D2, PDP1, LOC100500773, CFAP418, DECR1,
NBN, LOC646736, PLEKHF2, MIR875, MIR599, MIR5681A, MIR5681B, EIF3E, OSR2, ZBTB10, MATN2, OR5B17, OR5B3, OR9Q1, HEY1, DAW1, OSGIN2, GDAP1, SLC19A4P, MFF, MIR5703, TM4SF20, LINC02906, CPNE3, RMDN1,
ATP6V0D2, UBE2D2, DCAF4L2, TERF1, NDUFAF6, TP53INP1, INTS8, IRS1, CCNE2, MIR4439, PI15, E2F5, RBIS, RSPO2, MIR548AO, SIL1, FZD6, FABP5, PMP2, FABP12, FABP9, FABP4, STMN2, MIR5708, FLJ46284,
PTDSS1, TRIQK, PSKH2, COL4A3, WWP1, CA1, CA3, CA2, HNF4G, LOC100288748, ESRP1, DPY19L4, MIR3150A, MIR3150B, LINC01298, CA13, EXT1, LIPT2, MIR4696, PCDHB2, SLC25A2, TAF7, PCDHB4, PCDHB6, PCDHB18P,
PCDHB15, PCDHB19P, PCDHB14, PCDHB5, PCDHB1, PCDHGB8P, GPR55, LOC151484, ADRB2, SH3TC2, AFAP1L1, MIR143, MIR145, IL17B, ZFAND1, IMPA1, SLC10A5, RAD54B, DPYS, SPHKAP, UGT2B7, SDC2, MRPS28, ZFHX4-AS1, LRRCC1,
RPS3, KLHL35, SNORD15A, SNORD15B, MIR326, TPBGL, HDAC3, FCHSD1, LOC100505658, RELL2, ARAP3, AGFG1, LOC286189, PCDHB17P, CDH17, CIBAR1-DT, SBSPON, POLD3, KCNE3, OR2AT4, SLCO2B1, SHANK2, PCDHB3, PCDHA12, PCDHAC1,
PCDHA13, PCDHAC2, PCDHB16, PSMD1, HTR2B, SPATA3-AS1, SPATA3, LINC00471, B3GNT7, SNORA75, SNORD82, SNORD20, CSNK1A1, COPS7B, NPPC, MIR1471, PDE6D, PTMA, GRPEL2, PCYOX1L, SOX17, RPS20, SNORD54, ZNF704, CD74,
TCOF1, RPS14, ARSI, MOS, CAMK2A, IL7, SBF1P1, ETF1, SNORD63, ZC2HC1A, PKIA, HSPA9, MYOZ3, C2orf72, RBM22, SNX16, CHMP4C, WNT8A, CDC23, KIF20A, PEX2, FAM53C, REEP2, TPD52, ARHGEF37,
HMGXB3, TIGD6, SLC26A2, PDE6A, RNF169, GDPD5, MOGAT2, DOCK10, CPQ, ARRB1, SERPINH1, SNHG6, SNORD87, PCDHB7, PCDHB8, CNGB3, MSC, NYAP2, TEX44, RHBDD1, TRPA1, SPINK6, SPINK7, CHRDL2, C5orf46,
SPINK14, P4HA3, PGM2L1, CHCHD7, SDR16C5, LOC392232, FBXO38, LOC151475, CAB39, SPCS2, PCDHB11, PCDHB13, PCDHB12, HTR4, ARMC9, NUCLEOLIN, MIR4777, ITM2C, LINC01289, ALPP, GDF6, RP1, COPS5, MYOM2, CDX1,
TMEM68, TGS1, PLAG1, SYNPO, DCTN4, RIMKLB, KDM3B, GFRA3, CDC25C, VCPIP1, C8orf44, SMIM3, CYP7A1, EYA1, LINC00968, TRPS1, EGR1, LOC283214, DGAT2, MAP6, SPRY4, DIAPH1, GNPDA1, RNF14, LOC100132891,
TCF24, BPNT2, PPP1R42, PCDH1, LOC729080, LINC00534, SCGB3A2, CRISPLD1, CSPP1, PPME1, NEU3, THAP12, PCDHB9, PCDHB10, SPINK9, C2CD3, REXO1L1P, MYBL1, ECEL1P2, RRS1-DT, VXN, TRIM55, CRH, LINC00967, CARMN,
SLC16A14, MIR548AA1, MIR548D1, SLC6A7, STAU2, NDFIP1, LOC286177, LINC00588, NDST1, MIR5197
